Organism: Homo sapiens
Source: KEA3, STRING.bind library
Content: physical partners from STRING

Interacting proteins (83):
POLR3E, ENTPD3, POLR2E, ENPP1, POLR2J, GUCY2C, NME6, POLR1H, ENPP3, A1BG-AS1, POLR3D, PKM, ADCY5, PDE1A, GUCA1A, POLR2I, NME3, PDE9A, POLR2K, GUCY2D, GUCA1B, POLR3GL, PDE11A, ADCY9, POLR2J3,
PDE6D, PDE4D, PDE3B, POLR3H, PKLR, GUCY1A2, NPR1, POLR2D, PDE1C, ADCY8, GUCY1B1, NME1, NME1-NME2, PDE2A, PDE10A, PDE5A, ENTPD1, ADCY7, PDE6H, POLR3K, AK9, ENTPD8, NME2, GUCA1C, NPR2,
POLR2F, PDE6A, POLR2L, PDE6C, POLR1E, ADCY1, ADCY3, NME7, ADCY6, POLR3B, POLR2G, ADCY2, PDE1B, POLR3G, POLR3F, POLR2B, POLR1B, PDE6G, POLR3A, POLR2H, NME4, POLR1A, PDE4B, POLR3C, PDE6B,
GUCY1A1, POLR1F, ADCY4, POLR1C, PDE3A, POLR1D, POLR2C, POLR2A

Kinase: GUCY2F (guanylate cyclase 2F, retinal)
